# NTF2

Organism: Homo sapiens
Source: Enrichr library Pfam Domains 2019
Set type: genes whose proteins contain a domain or belong to a family
Resource: https://pfam.xfam.org/

Genes (9):
NUTF2, NXF3, G3BP1, NXT2, NXF2B, NXF2, NXT1, G3BP2, NXF1
